Organism: Homo sapiens
Source: Harmonizome dataset GlyGen Glycosylated Proteins
Set type: glycan
Association: protein-ligand (chemical) associations curated from protein association studies
Measurement: association by literature curation

Genes (9):
- APCS (amyloid P component, serum)
- CD4 (CD4 molecule)
- CGA (glycoprotein hormones, alpha polypeptide)
- EGFR (epidermal growth factor receptor)
- F3 (coagulation factor III, tissue factor)
- FSHB (follicle stimulating hormone subunit beta)
- ITGA5 (integrin subunit alpha 5)
- ITGB1 (integrin subunit beta 1)
- UMOD (uromodulin)

Gene list: G45560HM
Link: https://glygen.org/glycan/G45560HM
